Organism: Arabidopsis thaliana
Source: Gene Ontology annotations
Aspect: biological process
Evidence codes: IBA biological aspect of ancestor

Genes annotated directly (2):
- ALDH6B2 (aldehyde dehydrogenase 6B2): involved in, IBA
- PYD1 (pyrimidine 1): involved in, IBA

GO term: thymine catabolic process
The chemical reactions and pathways resulting in the breakdown of thymine, 5-methyluracil, one of the two major pyrimidine bases present (as thymidine) in DNA but not found in RNA other than (as ribothymidine) in transfer RNA, where it is a minor base.
Identifier: GO:0006210
Synonyms: thymine breakdown; thymine catabolism; thymine degradation
Parent terms: is a pyrimidine nucleobase catabolic process; is a thymine metabolic process
